Organism: Mus musculus
Source: miEAA, miRPathDB GO Biological process mature

microRNAs (2):
- mmu-miR-291b-5p
- mmu-miR-291a-5p

microRNA set: eye morphogenesis
